Regulator: COIL (coilin)
Organism: Homo sapiens
Source: RegNetwork

Targets (54):
ACTN1, ACTN2, ACTN4, ATXN1, BYSL, C1QBP, CCDC136, CCNE1, CDK2, CEP70, CEP76, COIL, CSNK2B, CYB5R2, DHX16, DNAJA3, ELOA2, FHL5, FXR2, GCC1, KALRN, KAZN, KLC2, KLC4, KLHL42,
KLHL8, KPNA3, LNX1, MAD1L1, MYO5B, NIF3L1, NOLC1, NTAQ1, NUDT18, PIAS4, PICK1, PLEKHG4, PREPL, PRMT1, PRMT8, PSMA1, PSME3, SART3, SCYL1, SMN1, SNRPB, SNX6, TAF9, TCAF1, TFCP2,
TGS1, TSPYL2, ZBTB25, ZNF277
